Monocyte Myeloid-derived suppressor cell (M-MDSC), Bone marrow
Mus musculus, CellMarker 2.0

Papers: Long Non-coding RNAs: Regulators of the Activity of Myeloid-Derived Suppressor Cells. Frontiers in immunology 2019 (PMID 31404149)
Tissue: Bone marrow
Condition: normal

Marker genes (2):
- Itgam (integrin alpha M): review (PMID 31404149)
- Ly6c1 (lymphocyte antigen 6 family member C1): review (PMID 31404149)
